# MP_SMALL_PRESPHENOID_BONE

Organism: Mus musculus
Source: MSigDB 2026.2.Mm, Mammalian Phenotype Ontology

reduced size of the anterior part of the body of the sphenoid bone in front of the basisphenoid; it is usually a separate bone in the young or fetus, but becomes a part of the sphenoid in the adult

Members (19):
Tmem107, Sgpl1, Chrd, Dlx6, Memo1, Csrnp1, Tiparp, Mks1, Alx1, Zfp950, Gsc, Dlx5, Arid5b, Fgfr2, Fgfr3, Mn1, Arl6, Vax1, Schip1

Exact source: MP:0030383
